GET complex
Arabidopsis thaliana, Gene Ontology annotations

An endoplasmic reticulum protein-containing complex that is conserved in eukaryotics and that mediates the insertion of tail-anchored proteins into the ER membrane. In yeast, includes Get1p, Get2p and Get3p proteins.

Identifier: GO:0043529
Parent terms: is a endoplasmic reticulum protein-containing complex
Aspect: cellular component
Evidence codes: IBA biological aspect of ancestor; IPI physical interaction

Genes annotated directly (5):
- AT5G60730 (Anion-transporting ATPase): part of, IBA
- AT4G32680 (uncharacterized protein): part of, IPI with AT4G16444 PMID:33443185; IBA
- AT4G16444 (tail-anchored protein insertion receptor WRB-like protein): part of, IPI with AT1G01910, AT4G32680 PMID:33443185
- AT3G10350 (P-loop containing nucleoside triphosphate hydrolases superfamily protein): part of, IBA
- AT1G01910 (P-loop containing nucleoside triphosphate hydrolases superfamily protein): part of, IPI with AT4G16444, AT4G32680 PMID:33443185; IBA
